Organism: Homo sapiens
Source: DisGeNET, all sources
Class: Disease or Syndrome

Score 0.3 or more (1):
GJB1

Score below 0.1, mostly text-mined (9):
MPZ, RNMT, PMP22, DMPK, IL6, PGK1, SOX10, TNF, TTR

Disease: Charcot-Marie-Tooth disease, X-linked, 1
UMLS: C0393808
